Organism: Candida albicans SC5314
Source: Gene Ontology annotations
Aspect: molecular function
Evidence codes: IBA biological aspect of ancestor

Genes annotated directly (1):
- CHO2: enables, IBA

GO term: phosphatidylethanolamine N-methyltransferase activity
Catalysis of the reaction: S-adenosyl-L-methionine + phosphatidylethanolamine = S-adenosyl-L-homocysteine + H+ + phosphatidyl-N-methylethanolamine.
Identifier: GO:0004608
Parent terms: is a N-methyltransferase activity; is a S-adenosylmethionine-dependent methyltransferase activity
